# Astral microtubule

Organism: Homo sapiens
Source: Enrichr library Jensen COMPARTMENTS
Set type: proteins located in a subcellular compartment
Resource: http://compartments.jensenlab.org/

Genes (113):
AFDN, AKAP12, AMT, ANLN, APC, ARHGEF7, AURKA, AURKB, CAMKK2, CCNB1, CDC42, CDK1, CDK5RAP2, CENPE, CENPU, CEP152, CEP164, CIB3, CLASP1, CLASRP, CLIP1, CNOT1, CNTLN, CNTRL, CRMP1,
CTNNB1, CYLD, DCTN1, DCTN2, DLGAP5, DPYSL2, DYNC1H1, DYNLL1, DYNLT1, ECT2, FIGN, FMN2, GOLGA4, GPR176, INSC, KIF11, KIF13B, KIF18B, KIF23, KIF2C, KIF4A, KIF5B, KNSTRN, KPNB1, LIMK1,
LRRK1, MAGEH1, MAP4, MAPRE1, MARK2, MEST, MISP, MYO10, MYO5B, NDE1, NDRG1, NIN, NINL, NUF2, NUMA1, NUMB, ODF2, PAFAH1B1, PAK2, PAK4, PAK5, PAK6, PARD3, PARD6A, PCNT,
PLEK, PLK1, PLK4, PPP6C, PPP6R1, PTK2B, RAB11A, RAN, RANBP2, RANGAP1, RCC1, RHOA, RHOT1, RIC8A, RIC8B, RUVBL1, SEC63, SF3A2, SPAG5, SPAG8, SPOUT1, STAC3, SUCLG2, SUN1, TAX1BP3,
TMOD4, TPM1, TUB, TXNDC9, UBE2D2, UBE2K, VHL, VPS72, WAPL, WDR73, YWHAE, YWHAZ, ZCCHC7
